# gga-miR-15c-5p

Organism: Gallus gallus
Source: miRDB v6.0
Method: targets predicted by MirTarget, scored from 50 to 100; a score above 80 is most likely real

Predicted targets, score 80 to 90 (279):
STXBP5, CELF6, MYO5A, TNFAIP3, ZBTB46, YARS, RNASE6, PHKA1, TCAIM, NATD1, NFATC2, ARHGAP20, MAN1A2, YWHAH, TMPRSS3, PIM1, SELENOI, ZNF292, CCDC43, LRIG1, EED, KCTD20, CSMD2, DNAJC16, G0S2,
FNIP2, PDCD5, PNISR, RAB32, CAPN9, ARHGAP25, SMYD3, MAGI3, SNX8, RAB9A, STK39, CCSAP, COBLL1, KLHDC8A, SSH2, RGS8, IFFO2, DAGLA, CHMP5, ADAT1, CRH, DYNLT3, PPM1L, DCAF12L2, NEBL,
LOC418927, TSC22D2, C1QL1, IL2RB, MYO1E, PPM1K, TRIM23, MIDEAS, PRKCZ, TEDC1, TBL1XR1, SLC35B1, RIOK3, LOC422442, HSPA4L, KRT75L2, DUSP7, OSBPL3, SREK1, PI4K2B, LOC101748913, EZH1, ARHGAP39L, RORA, RECQL5,
SLC40A1, ZC3HC1, ZCCHC24, EPCAM, ADAMTS5, NUP50, PSD3, DMXL1, TROVE2, KCNA6, LOC121106448, MAT1A, PLCE1, INSR, NOS1, ARHGAP19, ZDHHC23, SOCS6, NUDT4, SEMA6D, PIK3R1, KLHL18, KCTD7, GRM7, FAT4,
CMPK1, RPS6KA3, CHAC1, SLC6A12, YWHAQ, DAB1, RERG, WWP1, PASD1, N4BP1, GAS2L3, SLC6A11, IARS, CEBPZ, PRDM4, TMEM181, RSPO1, CTNNAL1, QKI, SMURF2, MTHFR, ARL3, MCM3AP, OPRL1, ADARB2,
PLA2G4B, ADPRHL1, NANP, PCSK1, DLL4, CCNYL1, ICA1, CUL2, MED26, CRYM, RCBTB2, SNX24, ARMH4, SHKBP1, ZNF652, HIPK3, SLC4A4, WSB1, H6PD, EDA, ADCY5, NT5DC3, NTNG2, TOLLIP, SARNP,
KPNA3, RAB9B, TRAF6, GRIA3, ANKRD10, SNRK, RAPGEF6, FAM217B, NOC4L, ITGBL1, BTF3, DOCK11, GK2, ZER1, PDPK1, RESF1, CNKSR2, GDE1, RGS9, NEXMIF, FAM199X, MYRIP, CALM1, MOB3B, CDC37L1,
SMNDC1, TPD52L2, XKR4, DCAF4L2, MYLK, PLEKHB2, RNF111, ZDHHC21, EIF4E3, LOC107051846, AGO1, SIAH1, SYT14, CPEB2, SLC45A3, PLA2G15, MYEF2, IL33R, IST1, ARPP19, SACK1F, ZNF280D, CNNM2, CDR2, PEX11A,
CREBRF, MTOR, USP12, XK, LIN28B, PPM1H, HAGH, ZMAT3, RAP2A, MEOX2, MVB12B, SSR1, ZFYVE28A, CLOCK, PDYN, SELENOO, CLNS1A, HDAC1, DNAJC6, TNFRSF13B, PTGFR, CGAS, RPAIN, RAI14, SLC25A42,
SRPRA, NKX2-1, PHF19, BCL7A, GCN1, ST3GAL2, RBM6, RAB11B, TSPAN17, ANLN, KCNJ2, MPZL2, UHMK1, C1GALT1, CAPZA2, SCRG1, RRN3, IL31RA, SDF4, HIC2, LIPT2, HEPHL1, HNMT, CLIC5, COLQ,
SALL3, RAB23, UBN2, DOCK7, AAR2, TTC39B, HAPSTR1, TP53INP2, PHKA2, KALRN, CCR7, IMPAD1, ADRB2, CTDSPL, NKD1, SERPINB2, EPB41L4B, ADAMTS6, TAB3, ARPC5L, CD8A, FAM81A, SYNE3, PABIR2, RARB,
PELI2, MAP1LC3A, NPY5R, DNAJC19

Predicted targets, score 90 to 100 (209):
AAMDC, ABL2, ACBD5, ACSL3, ADAMTS3, ADRA2C, AKT3, ALS2L, ANKRD26, ANKS1A, AP1M1, ARHGAP5, ATG4B, ATP13A3, ATP6V1B2, ATXN2, AVL9, BAALC, BICD1, BRD1, BTAF1, BTRC, C1orf21, CACUL1, CAMSAP1,
CAPN7, CCDC85C, CCL19, CCNE1, CCNJL, CDCA4, CDK17, CEP85L, CHCHD3, CHD2, CHIC1, CHMP2B, CHRNA5, CNOT6L, CNTNAP1, COL12A1, CPEB3, CSDE1, DCLK1, DDX3X, DGKQ, DLL1, DNMT3B, DPH3P1, DPP8,
DPP9, E2F3, EMC2, ENTREP1, EPHA5, ERLIN2, ETNK1, EXPH5, FAM78A, FANCI, FBXW7, FEZ2, FGF7, FOXK1, GEN1, GFER, GPAT3, GPR63, HELZ, HGF, HLF, HVCN1, IGDCC3, IGSF9B, IHH,
IPO7, IRS4, JAG1, JAKMIP3, KANK1, KIAA0930, KIAA1958, KIF1B, KIF21A, KIF5C, KL, KPNA6, LGI2, LOC419409, LRRC32, LRRTM1, LSM11, LURAP1L, LYN, LYPLA2, MB21D2, MBNL2, MFN2, MIEF1, MOB4,
MSMO1, MTMR3, NAGPA, NBEAL1, NEDD4, NEMP1, NF1, NOL4L, NSMF, NUFIP2, NXPE3, ONECUT2, PAFAH1B1, PAK3, PAPPA, PCDH17, PCDH9, PHC3, PHF13, PICALM, PISD, PLPP1, PLPP3, PLXNA1, PLXNA2,
POU2F1, PPM1E, PPP2R5C, PRKAR2A, PTDSS1, PTPN14, PTPN3, PTPRR, RAB40B, RAD51B, RASSF8, RECK, RELN, RICTOR, RIMKLB, RND1, RNF10, RNF216, RNF34, RNF43, RUBCN, SALL1, SCAF11, SEC24A, SESN1,
SGK1, SHROOM2, SIK1, SKI, SLC12A2, SLC12A7, SLC25A37, SLC4A8, SLIT2, SMAD7, SMAD7B, SMURF1, SNX16, SOS2, SPRY4, STC1, STOX2, STRADB, STXBP3, SUCO, SVEP1, SYNGAP1, SYNRG, TBPL1, TCEB1,
TENM2, TFDP2, TGFBR3, TLK1, TMC7, TMEM120B, TMEM55A, TMTC2, TOMM34, TRMT9B, TTC39A, TTPA, UBASH3B, UBE4B, UBR3, UBXN7, UHRF1BP1, ULK1, USP15, USP25, USP3, USP42, USPL1, VAT1, WEE1,
WIPI2, XKR6, ZBTB43, ZCCHC2, ZCCHC6, ZFHX4, ZFR2, ZNF367, ZNRF2

Transcript models since retired from RefSeq, score 80 or more (279):
XM_001234658 XM_001235392 XM_003642463 XM_004934455 XM_004934760 XM_004934761 XM_004935338 XM_004935339 XM_004937283 XM_004937284 XM_004937533 XM_004937722 XM_004937723 XM_004937725 XM_004937731 XM_004939910 XM_004939911 XM_004939917 XM_004940500 XM_004940501 XM_004940502 XM_004940505 XM_004940506 XM_004940510 XM_004940601
XM_004940602 XM_004940617 XM_004941065 XM_004941554 XM_004942673 XM_004942746 XM_004947452 XM_004947756 XM_004947757 XM_004949588 XM_015272814 XM_015274382 XM_015274385 XM_015274392 XM_015274396 XM_015274401 XM_015274407 XM_015274411 XM_015274425 XM_015274431 XM_015274436 XM_015274440 XM_015274443 XM_015275281 XM_015275283
XM_015275297 XM_015275298 XM_015275300 XM_015275797 XM_015275798 XM_015275800 XM_015275926 XM_015276393 XM_015276394 XM_015276399 XM_015276519 XM_015276553 XM_015276555 XM_015276556 XM_015276619 XM_015276873 XM_015277123 XM_015277124 XM_015277284 XM_015277328 XM_015277329 XM_015277630 XM_015277937 XM_015277945 XM_015278160
XM_015278388 XM_015278444 XM_015278496 XM_015278708 XM_015278922 XM_015278953 XM_015279063 XM_015279660 XM_015279663 XM_015279757 XM_015280065 XM_015280066 XM_015280698 XM_015280718 XM_015280738 XM_015280742 XM_015280746 XM_015281029 XM_015281040 XM_015281043 XM_015281048 XM_015281061 XM_015281364 XM_015281819 XM_015281831
XM_015281832 XM_015281833 XM_015281836 XM_015281838 XM_015281898 XM_015281900 XM_015281935 XM_015281936 XM_015282793 XM_015282794 XM_015282814 XM_015282815 XM_015282881 XM_015282882 XM_015282883 XM_015282884 XM_015282885 XM_015282886 XM_015282887 XM_015282888 XM_015282889 XM_015282890 XM_015282891 XM_015282892 XM_015283011
XM_015283382 XM_015283749 XM_015283854 XM_015283855 XM_015283857 XM_015283859 XM_015283860 XM_015283863 XM_015283984 XM_015284212 XM_015284398 XM_015284514 XM_015284554 XM_015284730 XM_015284829 XM_015284937 XM_015284938 XM_015284939 XM_015284940 XM_015284941 XM_015284942 XM_015285288 XM_015285289 XM_015285434 XM_015286386
XM_015286387 XM_015286513 XM_015286905 XM_015287273 XM_015287475 XM_015287486 XM_015287487 XM_015287489 XM_015288705 XM_015288794 XM_015288799 XM_015288805 XM_015288813 XM_015289011 XM_015289410 XM_015289832 XM_015289957 XM_015290266 XM_015290375 XM_015290427 XM_015290428 XM_015290433 XM_015290449 XM_015290450 XM_015290451
XM_015290453 XM_015290455 XM_015290456 XM_015290457 XM_015290822 XM_015290855 XM_015290856 XM_015290857 XM_015290860 XM_015290861 XM_015291127 XM_015291128 XM_015291129 XM_015291130 XM_015291131 XM_015291132 XM_015291134 XM_015291135 XM_015291136 XM_015291139 XM_015291140 XM_015291143 XM_015291145 XM_015291146 XM_015291515
XM_015291728 XM_015291781 XM_015291937 XM_015291940 XM_015291941 XM_015291942 XM_015291943 XM_015291944 XM_015291945 XM_015291947 XM_015291986 XM_015291988 XM_015292067 XM_015292118 XM_015292248 XM_015292386 XM_015292610 XM_015292784 XM_015293823 XM_015294193 XM_015294195 XM_015294199 XM_015294250 XM_015294314 XM_015294352
XM_015294376 XM_015294839 XM_015294840 XM_015294841 XM_015294842 XM_015294874 XM_015294875 XM_015295324 XM_015296153 XM_015296321 XM_015296519 XM_015297239 XM_015297713 XM_015299023 XM_015299072 XM_015299073 XM_015299075 XM_015299077 XM_015299078 XM_015299079 XM_015299634 XM_015299635 XM_015299636 XM_015300124 XM_015300127
XM_015300200 XM_015300383 XM_015300384 XM_015300399 XM_015300400 XM_015300475 XM_015300476 XM_015300478 XM_015300479 XM_015301124 XM_015301620 XM_015302242 XM_415108 XM_415178 XM_415304 XM_415406 XM_415651 XM_415936 XM_416008 XM_416715 XM_418290 XM_419698 XM_420182 XM_420892 XM_421964
XM_422773 XM_424684 XM_425086 XM_426268
